# TG(14:1(9Z)/20:2n6/20:2n6)

Organism: Homo sapiens
Source: Harmonizome dataset HMDB Metabolites of Enzymes
Set type: metabolite
Association: protein-metabolite associations by manual literature curation
Measurement: association by literature curation

Genes (34):
LPL, CETP, MOGAT3, PLB1, DGAT2, CPT2, SLC27A1, CD36, CES1, LIPE, PNLIP, CPT1B, APOE, DGAT1, PNPLA3, APOA4, LIPA, CPT1A, LIPF, MOGAT2, PNLIPRP1, APOA1, PNLIPRP2, LIPG, APOC3,
P4HB, MTTP, LIPC, MGLL, APOA5, APOB, MOGAT1, PNPLA4, CEL

Link: http://www.hmdb.ca/metabolites/HMDB48125
